# AP-4 adaptor complex (GO:0030124)

Organism: Mus musculus
Source: miEAA, GO Annotations indirect mature

microRNAs (1):
mmu-miR-1306-5p
